voltage-gated potassium channel complex (GO:0008076)
Rattus norvegicus, miEAA, GO Annotations indirect mature

microRNAs (7):
- rno-miR-223-3p
- rno-miR-128-3p
- rno-let-7a-5p
- rno-miR-181d-3p
- rno-miR-146a-5p
- rno-miR-16-5p
- rno-miR-1-3p
